microRNA set: TATDN1P1
Species: Homo sapiens
Database: miEAA, NPInter mature

microRNAs (8):
- hsa-miR-892c-3p
- hsa-miR-27b-3p
- hsa-miR-216a-3p
- hsa-miR-3681-3p
- hsa-miR-219a-5p
- hsa-miR-4676-3p
- hsa-miR-452-3p
- hsa-miR-144-3p
